Disease: spermatogenic failure 51
Species: Xenopus tropicalis
Database: Alliance of Genome Resources disease annotations
Description: A spermatogenic failure characterized by severe asthenoteratozoospermia with multiple morphologic abnormalities of the flagella resulting in reduced to absent motility that has material basis in homozygous or compound heterozygous mutation in the CFAP91 gene on chromosome 3q13.33.
Identifier: DOID:0112273
Synonyms: CFAP91-related condition; SPGF51
Parent terms: is a autosomal recessive disease; is a spermatogenic failure
Evidence codes: IEA electronic annotation

Associated genes (1):
- cfap91 (cilia and flagella associated protein 91): implicated via orthology, IEA based on CFAP91 (Hsa)
